Organism: Rattus norvegicus
Source: Gene Ontology annotations
Aspect: molecular function
Evidence codes: IBA biological aspect of ancestor; IEA electronic annotation; IMP mutant phenotype; ISO sequence orthology; ISS sequence or structural similarity

Genes annotated directly (14):
- mt-Nd2: enables, IEA; ISS; IBA; ISO
- mt-Nd3: enables, IEA; ISS; IBA; ISO
- mt-Nd5: contributes to, ISO | enables, IEA; ISS; ISO
- Ndufa10: enables, ISO
- Ndufa10l1: enables, ISO
- Ndufb7: enables, ISO
- Ndufs1: contributes to, ISS; IBA; IEA; ISO | enables, IEA; ISS; ISO
- Ndufs2: contributes to, IMP PMID:30922174; IBA; IEA; ISO | enables, IEA; ISS; ISO
- Ndufs3: contributes to, ISO | enables, IEA; ISO
- Ndufs4: contributes to, ISO | enables, ISO
- Ndufs7: enables, IEA; IBA; ISO
- Ndufs8: contributes to, ISO | enables, IEA; ISO
- Ndufv1: enables, IEA; ISO
- Ndufv2: contributes to, ISO | enables, IEA; ISS; ISO

Genes annotated directly: enables, IEA; ISS; ISO (4):
- mt-Nd1
- mt-Nd4
- mt-Nd4l (NADH dehdrogenase 4L, mitochondrial)
- mt-Nd6

GO term: NADH dehydrogenase (ubiquinone) activity
Catalysis of the reaction: NADH + ubiquinone + 5 H+(in) = NAD+ + ubiquinol + 4 H+(out).
Identifier: GO:0008137
Synonyms: ubiquinone reductase activity
Parent terms: is a NADH dehydrogenase activity; is a electron transfer activity; is a proton transmembrane transporter activity; is a oxidoreduction-driven active transmembrane transporter activity; is a oxidoreductase activity, acting on NAD(P)H, quinone or similar compound as acceptor; is a active monoatomic ion transmembrane transporter activity
